Organism: Homo sapiens
Source: Enrichr library Rummagene transcription factors
Set type: gene sets mined from supplementary tables of open-access papers
Resource: https://rummagene.com/

Genes (42):
NME2 GRHL2 GTF3A SP6 MYB ZNF664 PRMT3 ELF5 TFDP3 CASZ1 SREBF1 NR1H3 XBP1 FOXA1 FOSL1 NFE2L3 BHLHE41 MNX1 HNF1B HMGA1 NME2P1 ETV4 CENPX CEBPD ELF3
HES6 ASCL2 ZNF524 E2F5 REPIN1 SOX9 CEBPA PA2G4 ESRRA FOXQ1 POU4F2 UNCX TFDP1 EHF PPARG NME1-NME2 NR2F6

Gene list: PMC8816731-41388 2021 2128 MOESM8 ESM.xlsx-TF Downregulated By SNAIL1-Unnamed 1 SNAI1
Study: PMC8816731
